Gene set: restricted
Species: Homo sapiens
Database: Harmonizome dataset GeneRIF Biological Term Annotations
Set type: biological term
Association: gene-biological term associations from literature-supported statements describing functions of genes
Measurement: association by literature curation

Genes (442):
IL6, TFAP2A, FAS, CHRDL2, ITGA2B, PHLPP1, CD19, PLN, LGALS7, AZIN2, BCAR4, TNFRSF25, IL22RA1, IL17F, PPP2R5C, VEGFA, MDM2, PIP, FAP, SEMA4D, SPPL2B, MET, MED15, IL2RG, AHR,
GZMB, CCNA2, FLT4, AQP4, MAPK1, TNFRSF13C, ADAM12, IL10, KIF4A, CENPA, NAMPT, CCL13, HAVCR2, ACP3, CAMK2A, ACVR2A, RMDN3, LIG4, PPARGC1A, NBR1, DNMT1, BIRC5, TLR5, HNF1B, MTHFD1,
CTCF, MKI67, PRKN, DPPA2, SLC43A2, ALCAM, TNFRSF8, RTN4R, PVT1, ZBTB33, PLK4, SLC2A3, TYK2, CLEC4M, EGR1, DNMT3B, VWF, HMGA1, SOX9, LIN28A, BCL3, H4C16, CCR1, MT1A, NKX3-1,
ARHGEF18, IFNL1, HLA-DQB1, LRP1B, SFRP5, FOLR1, ADAM10, CYP1B1, STRA8, IFNA1, SERPINI1, TRA, HBB, SMPDL3A, EGFL7, IKBKB, S100A12, PRDM1, CYP2C9, CD300E, SERPINA9, APOA5, MYCN, SMC1A, CALB2,
BCL2A1, CNR2, LPA, EPHA2, NUP62, TINF2, CYP21A2, ATP7A, STING1, HLA-DPB1, PTEN, YIPF5, BMP7, MTHFR, MUC4, IGF2BP3, PLS3, POF1B, FYN, TRB, GART, RSPH1, IKZF1, NTN4, VSIG1,
NQO1, AURKB, HNRNPD, AXL, MGMT, ESPL1, PUM1, NEWENTRY, F8, LRP6, TGM2, MPL, FGB, BRCA2, IFNG, TARDBP, CD300LD, SHC1, APP, VEGFB, POU4F1, COL6A6, HDC, FLG, MLANA,
ARHGAP45, COL4A6, CD300LF, NPY2R, APOBEC3C, NBL1, CRYGD, NLRP3, KLK1, ASPM, TGM1, IDH2, HOXA10, U2AF1, HLA-B, SOX10, ASCL1, PEMT, SOD1, MLPH, P2RY14, RPGRIP1, EBI3, HLA-A, NHERF2,
TLR4, GNAS, SHH, CNR1, TGFB1, SNCA, PRKDC, PRKCI, MAOA, IHH, MYD88, PRSS27, ITGB3, ITGB2, IGF1, MPDZ, NR2E1, DSG1, FDCSP, MUC19, RHOA, YBX2, CD28, ADGRE5, HLA-DRB4,
PCSK6, JAK3, KIR2DL3, APPL1, IL17RB, CD6, MSI1, MYO5A, SLC5A5, IL1B, PTGDS, UCHL1, MPIG6B, S100A9, HPS5, ATR, IDH1, SIRT1, SCGB1D2, ATM, MFSD8, TAP2, CDKN1A, SLC3A2, IL27,
PCSK2, NRP2, MTRR, IL22, TLR3, GSTM1, NPC2, PDHA1, F2, IL2RA, CASP3, LHCGR, IGF2, PTGS2, PPP2R5E, NR3C2, LMO2, KIF21A, CYP26A1, BMPR1A, TAS2R38, PEBP1, ALK, KCNH2, ARHGDIB,
CDH1, HLA-DRB1, KLC3, ADAM9, FTO, PROM1, CTNNB1, TNF, NOTCH3, GCSAM, SPP1, ACHE, BCL2, LACRT, GHRL, ENTPD1, CYBB, JAK2, WT1, CHRNA2, KIR2DL4, LIPG, TLR2, CD69, LBP,
RRN3, LY96, ARL2BP, ADAMTS5, COL4A1, AGER, BCR, ITGB4, HCAR1, COL6A5, MYC, TP53, CTSG, VANGL1, CALCA, CD44, MEG3, TYROBP, RAF1, FOXP3, TRO, BCAT1, LPL, TSHR, MIR490,
FRMD7, EEF1A2, TLR10, MBL2, REEP2, CD300LB, OLIG2, CYP27B1, PDHA2, PON1, AURKA, BST2, CTSK, JAG1, HAVCR1, FGG, ALDH1A1, LRRTM3, BDNF, RNF123, MIR122, MAP2K4, CCNB3, GLP1R, GAPDHS,
GATA1, NTRK1, NOS3, CD163, RPGR, LINGO1, RHO, MYLK, HRAS, BLK, LGALS3, TNS1, CXCR2, XAGE1B, TMSB10, BCAT2, CDK1, DAAM1, ACTA2, FGA, SLC22A6, KCNJ5, RET, PKP4, KRAS,
PF4, GATA3, ARHGEF4, CYP17A1, TRIM5, CFH, P3H1, CENPT, KCNMB1, CYP3A4, PIK3CG, PLAUR, LGR5, COL4A5, PLAC1, CTXN3, TRPC2, PRNP, PSORS1C2, APOE, PPP1CA, FOXM1, LTB4R, SMARCB1, DAZ1,
RFX6, NRAS, DYRK1B, CYP2D6, TSC22D1, MMP9, TIMD4, RANBP2, IL4, SPPL3, MKS1, PPP2R2A, KIR3DL2, CD4, COL5A1, ATF3, TACR1, GDF5, DYRK4, GLI3, IL21, ADAMTS4, AIRE, MBP, EGFR,
RXRG, CSF2, ERBB2, DEFB126, NEO1, NFE2L2, CTSZ, COMT, HTR2A, DPP4, COL4A3, DNM1, ELF5, TCF7L2, CD8A, MAPK3, STX16, FMO1, CD46, NES, PCSK1, FCRL4, CDKN2A, ZNF382, SLC6A4,
PAFAH2, SYCP3, BAX, SRSF2, GFRA1, CALR, PARK7, LRRK2, SLC9B2, AGO2, BRAF, HTR1D, TNFSF11, REEP1, KCNQ1OT1, TCF4, POU5F1
